CADM2 (Homo sapiens): relations recorded in curated interaction databases

CADM2 interacts with DDX39A (BioGRID) [PMID 32393512]; MAPT (IntAct) [PMID 35063084]; MYO1B (IntAct/BioGRID) [PMID 30021884]; NUFIP1 (BioGRID) [PMID 26186194]; TP53 (BioGRID) [PMID 32807901].